Organism: Nakaseomyces glabratus CBS 138
Source: Gene Ontology annotations
Aspect: cellular component
Evidence codes: IDA direct assay; IEA electronic annotation

Genes annotated directly (121):
- ACT1 (actin): located in, IDA PMID:31621333
- ADH1 (alcohol dehydrogenase ADH1): located in, IDA PMID:31621333
- AHP1 (thioredoxin peroxidase AHP1): located in, IDA PMID:31621333
- ATH1 (alpha,alpha-trehalase ATH1): located in, IDA PMID:31621333
- CAGL0A00979g: located in, IDA PMID:31621333
- CAGL0A01474g: located in, IDA PMID:31621333
- CAGL0A01540g: located in, IDA PMID:31621333
- CAGL0A03117g: located in, IDA PMID:31621333
- CAGL0A03278g: located in, IDA PMID:31621333
- CAGL0B01100g: located in, IDA PMID:31621333
- CAGL0C02453g: located in, IDA PMID:31621333
- CAGL0C02475g: located in, IDA PMID:31621333
- CAGL0C04389g: located in, IDA PMID:31621333
- CAGL0C04411g: located in, IDA PMID:31621333
- CAGL0D00858g: located in, IDA PMID:31621333
- CAGL0D03498g: located in, IDA PMID:31621333
- CAGL0D05214g: located in, IDA PMID:31621333
- CAGL0E00869g: located in, IDA PMID:31621333
- CAGL0E01991g: located in, IDA PMID:31621333
- CAGL0E02255g: located in, IDA PMID:31621333
- CAGL0E02915g: located in, IDA PMID:31621333
- CAGL0E04664g: located in, IDA PMID:31621333
- CAGL0F03003g: located in, IDA PMID:31621333
- CAGL0F05115g: located in, IDA PMID:31621333
- CAGL0F08833g: located in, IDA PMID:31621333
- CAGL0G00220g: located in, IDA PMID:31621333
- CAGL0G00902g: located in, IDA PMID:31621333
- CAGL0G02475g: located in, IDA PMID:31621333
- CAGL0G03575g: located in, IDA PMID:31621333
- CAGL0G07667g: located in, IDA PMID:31621333
- CAGL0G07887g: located in, IDA PMID:31621333
- CAGL0G08173g: located in, IDA PMID:31621333
- CAGL0G08668g: located in, IDA PMID:31621333
- CAGL0G09515g: located in, IDA PMID:31621333
- CAGL0G09713g: located in, IDA PMID:31621333
- CAGL0H04521g: located in, IDA PMID:31621333
- CAGL0H06127g: located in, IDA PMID:31621333
- CAGL0H08541g: located in, IDA PMID:31621333
- CAGL0H08734g: located in, IDA PMID:31621333
- CAGL0I00484g: located in, IDA PMID:31621333
- CAGL0I03168g: located in, IDA PMID:31621333
- CAGL0I09394g: located in, IDA PMID:31621333
- CAGL0J00451g: located in, IDA PMID:31621333
- CAGL0J01463g: located in, IDA PMID:31621333
- CAGL0J03234g: located in, IDA PMID:31621333
- CAGL0J04466g: located in, IDA PMID:31621333
- CAGL0J06050g: located in, IDA PMID:31621333
- CAGL0J09086g: located in, IDA PMID:31621333
- CAGL0J09922g: located in, IDA PMID:31621333
- CAGL0K01353g: located in, IDA PMID:31621333
- CAGL0K04125g: located in, IDA PMID:31621333
- CAGL0K06033g: located in, IDA PMID:31621333
- CAGL0K06149g: located in, IDA PMID:31621333
- CAGL0K10384g: located in, IDA PMID:31621333
- CAGL0K10906g: located in, IDA PMID:31621333
- CAGL0L03289g: located in, IDA PMID:31621333
- CAGL0L08294g: located in, IDA PMID:31621333
- CAGL0L12144g: located in, IDA PMID:31621333
- CAGL0M04543g: located in, IDA PMID:31621333
- CAGL0M04983g: located in, IDA PMID:31621333
- CAGL0M05049g: located in, IDA PMID:31621333
- CAGL0M05599g: located in, IDA PMID:31621333
- CAGL0M08206g: located in, IDA PMID:31621333
- CAGL0M08756g: located in, IDA PMID:31621333
- CAGL0M10241g: located in, IDA PMID:31621333
- COX12 (cytochrome c oxidase subunit VIb): located in, IDA PMID:31621333
- CPR5 (peptidylprolyl isomerase family protein CPR5): located in, IDA PMID:31621333
- CRH1 (transglycosylase): located in, IDA PMID:31621333
- CTS1 (chitinase): located in, IDA PMID:31621333
- CWP1.1 (CWP1.1): located in, IDA PMID:31621333
- CWP1.2 (CWP1.2): located in, IDA PMID:31621333
- CYC1 (cytochrome c isoform 1): located in, IDA PMID:31621333
- DCW1 (putative mannan endo-1,6-alpha-mannosidase): located in, IDA PMID:31621333
- ECM33 (Ecm33p): located in, IDA PMID:31621333
- EGD2 (Egd2p): located in, IDA PMID:31621333
- EGT2 (Egt2p): located in, IDA PMID:31621333
- ENO1 (phosphopyruvate hydratase ENO1): located in, IDA PMID:31621333
- EPA6 (EPA6): located in, IDA PMID:31621333
- FET3 (ferroxidase FET3): located in, IDA PMID:31621333
- GAS1: located in, IDA PMID:31621333
- GAS2 (1,3-beta-glucanosyltransferase): located in, IDA PMID:31621333
- GAS4 (1,3-beta-glucanosyltransferase): located in, IDA PMID:31621333
- GAS5 (1,3-beta-glucanosyltransferase): located in, IDA PMID:31621333
- KAR2 (Hsp70 family ATPase KAR2): located in, IDA PMID:31621333
- KRE9 (Kre9p): located in, IDA PMID:31621333
- MFalpha: located in, IEA
- MID1 (Mid1p): located in, IDA PMID:31621333
- MP65: located in, IDA PMID:31621333
- PEP1 (type I sorting receptor): located in, IDA PMID:31621333
- PGK1 (phosphoglycerate kinase): located in, IDA PMID:31621333
- PIR1 (PIR1): located in, IDA PMID:31621333
- PIR2 (PIR2): located in, IDA PMID:31621333
- PIR3 (PIR3): located in, IDA PMID:31621333
- PIR4: located in, IDA PMID:31621333
- PIR5 (PIR5): located in, IDA PMID:31621333
- PLB1 (lysophospholipase family protein): located in, IDA PMID:31621333
- PLB2 (lysophospholipase): located in, IDA PMID:31621333
- PMA1 (H(+)-exporting P2-type ATPase PMA1): located in, IDA PMID:31621333
- PMU2 (phosphoglycerate mutase family protein): located in, IDA PMID:31621333
- PST1 (Pst1p): located in, IDA PMID:31621333
- PST2: located in, IDA PMID:31621333
- PYK1: located in, IDA PMID:31621333
- SCW4 (SCW4): located in, IDA PMID:31621333
- SOD1 (superoxide dismutase SOD1): located in, IDA PMID:31621333
- SSA3: located in, IDA PMID:31621333
- SUN4 (putative glucosidase SUN4): located in, IDA PMID:31621333
- TDH3 (glyceraldehyde-3-phosphate dehydrogenase (phosphorylating) TDH3): located in, IDA PMID:31621333
- TEF1 (elongation factor 1-alpha): located in, IDA PMID:31621333
- TIR1 (SRP1/TIP1 family protein): located in, IDA PMID:31621333
- TRX2 (thioredoxin TRX2): located in, IDA PMID:31621333
- UTR2 (chitin transglycosylase UTR2): located in, IDA PMID:31621333
- VPS34 (phosphatidylinositol 3-kinase VPS34): located in, IDA PMID:31621333
- YHI1: located in, IDA PMID:41308648
- YPS1 (pepsin-like aspartic protease): located in, IDA PMID:31621333
- YPS10 (pepsin-like aspartic protease): located in, IDA PMID:31621333
- YPS11 (pepsin-like aspartic protease): located in, IDA PMID:31621333
- YPS3 (pepsin-like aspartic protease): located in, IDA PMID:31621333
- YPS5 (YPS5): located in, IDA PMID:31621333
- YPS6 (pepsin-like aspartic protease): located in, IDA PMID:31621333
- YPS7 (putative aspartic endopeptidase): located in, IDA PMID:31621333
- YPS9 (pepsin-like aspartic protease): located in, IDA PMID:31621333

Further genes annotated to more specific terms (236):
AED1, ALD4, ALG2, ARF1, ARG1, ARO8, ASC1, ATP1, ATP2, AWP1, AWP10, AWP12, AWP13, AWP14, AWP2, AWP3a, AWP3b, AWP4, AWP6, AWP7, AWP8, AWP9, BMH1(B), CAGL0A00561g, CAGL0A01672g,
CAGL0A02277g, CAGL0A02299g, CAGL0A02882g, CAGL0A03366g, CAGL0A03388g, CAGL0A04433g, CAGL0A04521g, CAGL0A04829g, CAGL0B03619g, CAGL0B04257g, CAGL0B04345g, CAGL0C00253g, CAGL0C01243g, CAGL0C02409g, CAGL0C03113g, CAGL0C03630g, CAGL0C03916g, CAGL0D00198g, CAGL0D00418g, CAGL0D00616g, CAGL0D01012g, CAGL0D01782g, CAGL0D03432g, CAGL0D04752g, CAGL0E02013g,
CAGL0E02321g, CAGL0E03828g, CAGL0E04752g, CAGL0E05610g, CAGL0E06138g, CAGL0E06226g, CAGL0E06424g, CAGL0F00737g, CAGL0F00759g, CAGL0F02123g, CAGL0F02937g, CAGL0F04213g, CAGL0F04873g, CAGL0F04895g, CAGL0F05137g, CAGL0F07777g, CAGL0F08261g, CAGL0G01738g, CAGL0G01826g, CAGL0G02079g, CAGL0G03091g, CAGL0G05027g, CAGL0G05357g, CAGL0G06358g, CAGL0G06490g,
CAGL0G07227g, CAGL0G07623g, CAGL0G08558g, CAGL0G09130g, CAGL0G09845g, CAGL0H00462g, CAGL0H02101g, CAGL0H02585g, CAGL0H03707g, CAGL0H05577g, CAGL0H05643g, CAGL0H07887g, CAGL0H08195g, CAGL0H08844g, CAGL0H10076g, CAGL0I00462g, CAGL0I00594g, CAGL0I00792g, CAGL0I01430g, CAGL0I01496g, CAGL0I05874g, CAGL0I08833g, CAGL0I08943g, CAGL0J01331g, CAGL0J04752g,
CAGL0J07128g, CAGL0J07568g, CAGL0J08030g, CAGL0J08800g, CAGL0J10406g, CAGL0J10560g, CAGL0J11176g, CAGL0J11220g, CAGL0K00913g, CAGL0K00935g, CAGL0K02123g, CAGL0K03135g, CAGL0K03289g, CAGL0K04235g, CAGL0K05027g, CAGL0K06061g, CAGL0K06567g, CAGL0K07414g, CAGL0K10780g, CAGL0K11297g, CAGL0K11572g, CAGL0K12100g, CAGL0K12672g, CAGL0L00407g, CAGL0L00561g,
CAGL0L04840g, CAGL0L06424g, CAGL0L06886g, CAGL0L11462g, CAGL0L11836g, CAGL0L12694g, CAGL0M00814g, CAGL0M02343g, CAGL0M02695g, CAGL0M02783g, CAGL0M03377g, CAGL0M03773g, CAGL0M03861g, CAGL0M08734g, CAGL0M09889g, CAGL0M11000g, CAGL0M11242g, CAGL0M11616g, CAGL0M12837g, CAGL0M13629g, CAGL0M13651g, CAGL0M14003g, CAGL0M14025g, CAR2, COF1,
CTA1, CYS4, DUR1,2, ECM4, EFB1, EFT2, EPA1, EPA2, EPA22, EPA3, EPA7, ERG13, FBA1, FKS2, FLC2, FRDS1, GCY1, GLK1, GLR1, GND1, GPD2, GRE2(A), GRE2(B), GRE3, HBN1,
HHF1, HHT1, HOM6, HSC82, HSP12, HSP31, HTZ1, HXK2, HXT4, ILV5, LSP1, LYS12, LYS21, MET15, NTH2, PDC1, PDI1, PDR1, PDR13, PFY1, PGM1, PIL1, PMU1, PST3, PWP6,
RHO1, RIB4, RPL16A, RPP0, RPS12, SAC7, SAH1, SAM1, SCL1, SEC14, SEC53, SER2, SHM2, SPE3, SSA1, SSB1, SSE1, SSR1, SUB2, TEF3, TIF1, TIR2, TIR4, TIR5, TIR6,
TKL1, TPS1, TRR2, TSA1, TUP1, UGP1, VIG9, YCP4, YGK3, YPS2, ZWF1

GO term: extracellular region
The space external to the outermost structure of a cell. For cells without external protective or external encapsulating structures this refers to space outside of the plasma membrane. This term covers the host cell environment outside an intracellular parasite.
Identifier: GO:0005576
Synonyms: extracellular
Parent terms: is a cellular anatomical structure
Child terms with annotated genes: external encapsulating structure (308); extracellular organelle (2)
